Organism: Homo sapiens
Source: Harmonizome dataset DISEASES Text-mining Gene-Disease Association Evidence Scores
Set type: disease
Association: gene-disease associations from automated text-mining of biomedical literature
Measurement: association by text-mining

Genes (23):
- TSR1 (TSR1 ribosome maturation factor)
- HAVCR2 (hepatitis A virus cellular receptor 2)
- CD5 (CD5 molecule)
- SLC4A3 (solute carrier family 4 member 3)
- MTA2 (metastasis associated 1 family member 2)
- NMS (neuromedin S)
- CD58 (CD58 molecule)
- SULT1E1 (sulfotransferase family 1E member 1)
- CTNND1 (catenin delta 1)
- LCK (LCK proto-oncogene, Src family tyrosine kinase)
- MSC (musculin)
- HSD17B1P1 (hydroxysteroid 17-beta dehydrogenase 1 pseudogene 1)
- STS (steroid sulfatase)
- TG (thyroglobulin)
- TTN (titin)
- CALCA (calcitonin related polypeptide alpha)
- RYR1 (ryanodine receptor 1)
- KITLG (KIT ligand)
- S100A9 (S100 calcium binding protein A9)
- NKX2-1 (NK2 homeobox 1)
- ITGA4 (integrin subunit alpha 4)
- CDKN1B (cyclin dependent kinase inhibitor 1B)
- ESR2 (estrogen receptor 2)

Gene list: epithelial malignant thymoma
